microRNA set: N-terminal protein amino acid acetylation
Species: Homo sapiens
Database: miEAA, miRPathDB GO Biological process mature

microRNAs (7):
hsa-miR-4278 hsa-miR-181b-5p hsa-miR-6824-5p hsa-miR-543 hsa-miR-6789-5p hsa-let-7b-5p hsa-miR-140-5p
